GO term: chromaffin granule membrane
Species: Sus scrofa
Database: Gene Ontology annotations
Description: The lipid bilayer surrounding a chromaffin granule, a specialized secretory vesicle found in the cells of adrenal glands and various other organs, which is concerned with the synthesis, storage, metabolism, and secretion of epinephrine and norepinephrine.
Identifier: GO:0042584
Parent terms: is a secretory granule membrane; part of chromaffin granule
Aspect: cellular component
Evidence codes: IBA biological aspect of ancestor; IEA electronic annotation; ISS sequence or structural similarity

Genes annotated directly (2):
- CYB561 (cytochrome b561): is active in, IBA | located in, IEA; ISS
- SRI (sorcin): colocalizes with, IEA

Genes annotated directly: located in, IEA (10):
- ANXA7 (annexin A7)
- ANXA4 (annexin A4)
- SYT2 (synaptotagmin 2)
- ANXA11 (annexin A11)
- DBH (dopamine beta-hydroxylase)
- DNAJC5 (DnaJ heat shock protein family (Hsp40) member C5)
- SLC17A9 (solute carrier family 17 member 9)
- ANXA8 (annexin A8)
- ANXA6 (annexin A6)
- SYT1 (synaptotagmin 1)
